endothelial tube formation
Rattus norvegicus, Gene Ontology annotations

The developmental process pertaining to the initial formation of an endothelial tube.

Identifier: GO:0120331
Parent terms: is a epithelial tube formation; part of endothelial tube morphogenesis
Aspect: biological process
Evidence codes: IMP mutant phenotype

Genes annotated directly (3):
- Ehf (ets homologous factor): involved in, IMP PMID:41714891
- Spry1 (sprouty RTK signaling antagonist 1): involved in, IMP PMID:41714891
- Nos3 (nitric oxide synthase 3): involved in, IMP PMID:41714891
